# Coronary microvascular dysfunction

Organism: Homo sapiens
Source: DisGeNET, all sources
Class: Disease or Syndrome

Score below 0.1, mostly text-mined (14):
- SIRT3 (sirtuin 3)
- CAD (carbamoyl-phosphate synthetase 2, aspartate transcarbamylase, and dihydroorotase)
- CAV1 (caveolin 1)
- CYP2C19 (cytochrome P450 family 2 subfamily C member 19)
- ACE (angiotensin I converting enzyme)
- EDN1 (endothelin 1)
- ESR1 (estrogen receptor 1)
- FGFR3 (fibroblast growth factor receptor 3)
- IGF1 (insulin like growth factor 1)
- NT5E (5'-nucleotidase ecto)
- ADAM17 (ADAM metallopeptidase domain 17)
- TNF (tumor necrosis factor)
- VEGFA (vascular endothelial growth factor A)
- MTARC2 (mitochondrial amidoxime reducing component 2)

UMLS: C3696962
